Disease: spermatogenic failure 84
Species: Rattus norvegicus
Database: Rat Genome Database disease ontology annotations
Description: A spermatogenic failure characterized by multiple morphologic abnormalities of the sperm flagella, resulting in severely reduced motility, that has material basis in homozygous or compound heterozygous mutation in the CFAP61 gene on chromosome 20p11.23.
Identifier: DOID:0070583
Synonyms: SPGF84
Parent terms: is a autosomal recessive disease; is a spermatogenic failure
Evidence codes: ISO sequence orthology

Genes annotated directly (1):
- Cfap61 (cilia and flagella associated protein 61): ISO from OMIM; ISO from ClinVar PMID:25741868
